# PMC6739105-aau4139 Table S5.xlsx-CMC-NR1H2 NR1H2

Organism: Homo sapiens
Source: Enrichr library Rummagene transcription factors
Set type: gene sets mined from supplementary tables of open-access papers
Resource: https://rummagene.com/

Genes (43):
- TSN (translin)
- KIAA1143 (KIAA1143)
- ACVR1B (activin A receptor type 1B)
- FBXW5 (F-box and WD repeat domain containing 5)
- CRB1 (crumbs cell polarity complex component 1)
- TMEM145 (transmembrane protein 145)
- URM1 (ubiquitin related modifier 1)
- PMPCB (peptidase, mitochondrial processing subunit beta)
- TTC19 (tetratricopeptide repeat domain 19)
- MTA3 (metastasis associated 1 family member 3)
- GPR107 (G protein-coupled receptor 107)
- LTBP3 (latent transforming growth factor beta binding protein 3)
- PPM1F (protein phosphatase, Mg2+/Mn2+ dependent 1F)
- MYG1 (MYG1 exonuclease)
- SPACDR (sperm acrosome developmental regulator)
- PHF1 (PHD finger protein 1)
- AP5M1 (adaptor related protein complex 5 subunit mu 1)
- RNF103 (ring finger protein 103)
- MAP2K2 (mitogen-activated protein kinase kinase 2)
- NPDC1 (neural proliferation, differentiation and control 1)
- WDR73 (WD repeat domain 73)
- THAP2 (THAP domain containing 2)
- TRAF7 (TNF receptor associated factor 7)
- PHLDA3 (pleckstrin homology like domain family A member 3)
- AP1B1 (adaptor related protein complex 1 subunit beta 1)
- R3HDM2 (R3H domain containing 2)
- STK11 (serine/threonine kinase 11)
- WBP1 (WW domain binding protein 1)
- PCYT1B (phosphate cytidylyltransferase 1B, choline)
- VPS39 (VPS39 subunit of HOPS complex)
- FNDC4 (fibronectin type III domain containing 4)
- GIPC1 (GIPC PDZ domain containing family member 1)
- SYMPK (symplekin scaffold protein)
- MAZ (MYC associated zinc finger protein)
- TRPC4AP (transient receptor potential cation channel subfamily C member 4 associated protein)
- PCCB (propionyl-CoA carboxylase subunit beta)
- KANSL3 (KAT8 regulatory NSL complex subunit 3)
- KCNIP3 (potassium voltage-gated channel interacting protein 3)
- ZHX1 (zinc fingers and homeoboxes 1)
- ADGRA3 (adhesion G protein-coupled receptor A3)
- GOLGA3 (golgin A3)
- ZBTB7B (zinc finger and BTB domain containing 7B)
- CHAF1B (chromatin assembly factor 1 subunit B)

Study: PMC6739105
